Gene list: Abnormal Cilium Morphology MP:0013202
Species: Mus musculus
Database: Enrichr library MGI Mammalian Phenotype Level 4 2024
Set type: genes associated with a phenotype
Resource: http://www.informatics.jax.org/

Genes (26):
Ahi1, Ift38, Bbs7, Intu, Cdk20, Wdpcp, Tmem67, Dync2i1, Dync2h1, Arhgap35, Enkd1, Wdr19, Inpp5e, Ccp110, Ift122, Ccdc28b, Ift172, Tmem216, Tmem107, Tctn3, Dync2i2, Ttbk2, KIAA0586, Mbd4, Cep120,
Cimap3
